# Hemicholinium-3

Organism: Homo sapiens
Source: DSigDB
Evidence: text mining of abstracts

Genes named with it (5):
- SLC44A1 (solute carrier family 44 member 1): PMID 22483272, 22483272, 21185344, 21185344, 23948665, 23948665
- INS (insulin): PMID 21754922, 22821853, 21376780, 21799686, 20143290
- SH2D3C (SH2 domain containing 3C): PMID 20015457, 21633116, 19913076, 20060019, 24274995, 22752895
- ACHE (acetylcholinesterase (Yt blood group)): PMID 21633116, 22683831, 23289117, 23077721, 19767403, 21761139
- SLC5A7 (solute carrier family 5 member 7): PMID 20015153, 22016532, 24274995, 23824558, 23209825
